Disease: Hashish Abuse
Species: Homo sapiens
Database: DisGeNET, curated associations
UMLS: C0018614
Class: Disease or Syndrome

Associated genes (10):
- AKT1 (AKT serine/threonine kinase 1): score 0.30; CTD; 1 papers
- CALM1 (calmodulin 1): score 0.30; CTD; 1 papers
- CALM2 (calmodulin 2): score 0.30; CTD; 1 papers
- CAMK2B (calcium/calmodulin dependent protein kinase II beta): score 0.30; CTD; 1 papers
- SCARB1 (scavenger receptor class B member 1): score 0.30; CTD; 1 papers
- CNR1 (cannabinoid receptor 1): score 0.30; CTD; 1 papers
- FDFT1 (farnesyl-diphosphate farnesyltransferase 1): score 0.30; CTD; 1 papers
- ABCB1 (ATP binding cassette subfamily B member 1): score 0.30; CTD; 1 papers
- APOL2 (apolipoprotein L2): score 0.30; CTD; 1 papers
- GCC1 (GRIP and coiled-coil domain containing 1): score 0.30; CTD; 1 papers
